GO term: regulation of Golgi inheritance
Species: Homo sapiens
Database: Gene Ontology annotations
Description: Any process that modulates the rate, frequency or extent of Golgi inheritance. Golgi inheritance is the partitioning of Golgi apparatus between daughter cells at cell division.
Identifier: GO:0090170
Parent terms: is a regulation of Golgi organization
Regulates: regulates Golgi inheritance
Aspect: biological process
Evidence codes: IEA electronic annotation; TAS traceable author statement

Genes annotated directly (4):
- MAP2K2 (mitogen-activated protein kinase kinase 2): involved in, TAS PMID:19565474; IEA
- MAPK1 (mitogen-activated protein kinase 1): involved in, TAS PMID:19565474; IEA
- MAP2K1 (mitogen-activated protein kinase kinase 1): involved in, TAS PMID:19565474; IEA
- MAPK3 (mitogen-activated protein kinase 3): involved in, TAS PMID:19565474; IEA
